Organism: Homo sapiens
Source: Enrichr library Orphanet Augmented 2021
Set type: genes associated with a disease
Resource: http://www.orphadata.org/

Genes (100):
ABCA10, ABCA5, ABCA6, ABCA8, ABCA9, ABI3BP, ABLIM1, ACACB, ACADL, ADGRD1, ADH1B, AMPD1, AMY2B, ANGPTL1, ANGPTL7, AOPEP, ARHGAP42, ASPN, C1QTNF7, C1S, CACNA2D3, CACNB2, CCDC141, CKMT2, CLIC5,
CMYA5, COBLL1, COL4A3, COL4A4, DENND5B, DIO2, DMD, DOCK9, ECHDC2, ECM2, ENAM, FAT4, FCRL5, FGF7, FHL5, FMO2, GAB1, IGHG1, LMO7, LMOD1, LONP2, LRRK2, MAOB, MYH11, MYO9A,
MYOC, MYOT, NBEA, NEB, NPNT, NPY6RP, NR3C2, OLFML1, OMD, OSBPL10, PARM1, PATJ, PDE5A, PDK4, PDLIM3, PEBP4, PFKFB2, PGM5, PLCE1, PLEKHG1, PLN, PPARGC1A, PPP1R12B, PPP1R9A, PTPN20,
PTPRB, PTPRQ, SCARA5, SETBP1, SFRP4, SGCA, SGCE, SLC22A3, SLC22A5, SLC38A11, SLC9C1, SNED1, SNX25, SYNE1, SYNE2, SYNM, SYNPO, SYNPO2, TTN, VPS13A, VWA8, ZBTB20, ZBTB38, ZDBF2, ZNF385B

Set: Autosomal dominant Alport syndrome ORPHA:88918
